# GO0017049 gtp rho binding

Organism: Rattus norvegicus
Source: miEAA, miRWalk GO mature

microRNAs (1):
- rno-miR-494-3p
